Set: GOCC_SPERM_HEAD_TAIL_COUPLING_APPARATUS
Species: Homo sapiens
Database: MSigDB 2026.2.Hs, GO cellular component
Description: sperm head-tail coupling apparatus
Exact source: GO:0120212

Members (22):
- CEP112 (centrosomal protein 112)
- CNTLN (centlein)
- SUN5 (Sad1 and UNC84 domain containing 5)
- CFAP221 (cilia and flagella associated protein 221)
- SPATC1L (spermatogenesis and centriole associated 1 like)
- CCDC159 (coiled-coil domain containing 159)
- CFAP47 (cilia and flagella associated protein 47)
- SPATA6L (spermatogenesis associated 6 like)
- SEPTIN12 (septin 12)
- DNAJB13 (DnaJ heat shock protein family (Hsp40) member B13)
- PRKAR1A (protein kinase cAMP-dependent type I regulatory subunit alpha)
- PMFBP1 (polyamine modulated factor 1 binding protein 1)
- CCDC146 (coiled-coil domain containing 146)
- AKAP4 (A-kinase anchoring protein 4)
- FSIP2 (fibrous sheath interacting protein 2)
- TEKT2 (tektin 2)
- CCDC42 (coiled-coil domain containing 42)
- CCDC34 (coiled-coil domain containing 34)
- SPATA6 (spermatogenesis associated 6)
- CEP128 (centrosomal protein 128)
- CAPZB (capping actin protein of muscle Z-line subunit beta)
- IFT88 (intraflagellar transport 88)
